# Tead1

Organism: Mus musculus
Source: miEAA, NPInter mature

microRNAs (13):
- mmu-miR-19a-3p
- mmu-miR-6386
- mmu-miR-532-3p
- mmu-miR-470-3p
- mmu-miR-544-3p
- mmu-miR-429-3p
- mmu-miR-293-3p
- mmu-miR-6240
- mmu-miR-6339
- mmu-miR-511-5p
- mmu-miR-200b-3p
- mmu-miR-148a-3p
- mmu-miR-200c-3p
